Herring body
Homo sapiens, Enrichr library Jensen COMPARTMENTS

Set type: proteins located in a subcellular compartment
Resource: http://compartments.jensenlab.org/

Genes (22):
- AVP (arginine vasopressin)
- CRH (corticotropin releasing hormone)
- FGF2 (fibroblast growth factor 2)
- FGFR1 (fibroblast growth factor receptor 1)
- GAL (galanin and GMAP prepropeptide)
- GHRH (growth hormone releasing hormone)
- GHRL (ghrelin and obestatin prepropeptide)
- GRIN1 (glutamate ionotropic receptor NMDA type subunit 1)
- MARCHF7 (membrane associated ring-CH-type finger 7)
- NPS (neuropeptide S)
- NPY (neuropeptide Y)
- NTS (neurotensin)
- OXT (oxytocin/neurophysin I prepropeptide)
- PHF1 (PHD finger protein 1)
- POMC (proopiomelanocortin)
- SERPINA6 (serpin family A member 6)
- SKIC3 (SKI3 subunit of superkiller complex)
- SST (somatostatin)
- SYP (synaptophysin)
- TFF3 (trefoil factor 3)
- TRH (thyrotropin releasing hormone)
- TXN (thioredoxin)
